Organism: Homo sapiens
Source: Enrichr library Rummagene signatures
Set type: gene sets mined from supplementary tables of open-access papers
Resource: https://rummagene.com/

Labelled up (754):
PDGFA, AASS, KIAA1671, PRKAR2B, COL4A5, SIRPA, APBA1, TSPAN9, CGB1, PLOD2, DNM1, NME5, RBPMS, FRK, MME, CLDN14, RASD2, CHRNA6, ADGRG6, SKIDA1, ZDHHC1, FRY, SH3BGRL2, NPM2, MPP3,
CPE, KCNJ4, SLC19A2, SCUBE1, STK32B, SYT3, GTF2IRD1, LHB, NKAIN2, HOXB13, LIMCH1, RARB, TMSB15A, A1BG, CACNA2D1, SCRN1, SH3GL3, POU4F1, SLC51B, NT5C1B, GGTLC2, PTPRU, CCDC181, VIPR1, NELL2,
PURG, OVOL3, BCAR3, CD276, FBXO2, GRK3, HOXB8, CCDC85A, RTKN2, SOWAHB, ELOVL7, SGK3, AIF1L, CYP19A1, RNF152, UNC13B, YAP1, KCNAB3, STAT4, SOX9, CD14, EDA2R, RRAS2, LMO3, GPR157,
LTA, SOCS3, LRRIQ1, SAMD5, ZNF160, ASIP, ARID5B, GPR35, TMEM74, IL17C, ST6GALNAC3, ZNF704, RAB40A, STIMATE, GSTM5, PLAAT1, TRMT11, IL13RA1, OR10AD1, PLAC8L1, MPP7, BIN1, CCDC9B, PEDS1, CD40,
GBP2, H1-0, CUX1, RAB11FIP5, ZDHHC11, CNR1, CTDSPL, CLCF1, PRICKLE1, PLK2, BEND5, UACA, DPEP1, SLC16A9, WIPF3, ITGA2, KCNG1, GIPC3, VMO1, ADGRE5, ADPRH, FAM107B, NACC2, TTC9, SMCO4,
NPTX2, BEND7, FAM184A, GARIN2, S100A10, CEACAM5, GPR52, ACKR3, KLK14, GSTM3, GATA3, PROX1, POU3F1, IL17RD, KCNH3, SPRY2, DLX1, NKD1, PROS1, PEDS1-UBE2V1, FSD2, FZD4, CARD6, GYPC, GRB14,
EML1, TMEM255B, GEM, LRRC66, CFAP69, LDHAL6B, SLC9A5, MUC1, SCT, STAC2, LPCAT2, GGT2P, ZAP70, GGTLC3, CERS4, SYDE2, LAMB1, MYO1D, MOV10L1, MYH14, BMPR2, C4B, EVI2B, GBP1, TNS2,
NTRK2, PRB1, TSKU, HSPG2, LAMA3, DNAAF9, DNAAF3, CCDC38, IGSF9, PRKCB, SH3TC1, SLC7A2, STXBP5L, MAFB, GPR150, DCC, SPTLC3, KRT18, PRB4, PP2D1, SLPI, CFAP251, MID1, NIPSNAP3B, SERPINE1,
CLIC5, PSG9, PLEKHH1, LBX2, RLN3, TMEM266, CEACAM1, FABP6, IGSF3, ZBBX, ARHGAP20, DISC1, SMAD3, GGTLC1, CEACAM6, PSTPIP1, MID2, CTLA4, APOH, MYBPC2, PPIC, PLAG1, HOPX, GSTM1, MUC20,
S100A1, GPC2, FAT4, INKA1, DRAM1, ADAMTS6, P2RY2, DLGAP3, TMEM132A, MYOF, IL7R, CCNJL, CHMP4C, TMEM163, CFHR4, MAP3K15, SLC16A2, SMCO2, CITED4, KLF2, CNTN1, NECAB1, LFNG, ZNF521, DACT1,
TRAF3IP2, PPFIBP1, NTN1, WDR17, NEUROG2, PSG8, PARD3B, CCL3, TENT5B, CHSY3, ARFGEF3, CISH, TCF24, PRKAA2, DOK6, ARHGAP32, PAK1, LGALSL, DDR1, RAX, PITPNM2, SLITRK5, AFF2, WFDC2, H3C14,
SLC35G2, ZSWIM5, FBXL2, CD3E, LRRC8E, SYN2, PSG7, PTPN14, LTF, KCNQ3, DNAJB13, PRKACB, NR2F1, SPDYE4, GH2, NT5C1B-RDH14, ASPNAT, SLC16A8, CXCL6, ENDOU, FAM81A, LPIN3, PLS1, FKBP9, FLACC1,
RAI14, FN3K, LRRC39, PTGR2, SNPH, RAP1GAP, EGR1, ARMCX5-GPRASP2, PERP, ITGA10, ZG16B, SERINC2, EXOC3L4, LRMDA, KIF1A, CGB3, HOXA11, CSH2, RASL11B, PITX3, SLC46A3, TSPAN15, ZNF429, ADCY6, PLXNA2,
LHFPL6, MAGEB18, ENAH, TSPAN13, NEURL1, CHRM5, CR2, MSRB3, CCL3L3, A4GALT, PRR5, SPINT1, LGI2, PHACTR1, BNC2, LY6D, C8orf44-SGK3, ZNF707, PRSS3P2, TGFB2, ALOX5, CRYBG3, DRD4, BTK, ANTXR1,
ZBTB47, PLAC8, KRT80, GABRR2, IL6R, SCN1B, PLS3, RNF43, CXCL5, SPART, KCNMB3, GMPR, FZD2, SMIM35, TSPAN7, DKK1, GRIP1, AIM2, AKAP7, NUP62CL, PRKCQ, FA2H, CCL3L1, ISM1, TTC39A,
LCK, COLEC11, ZDHHC11B, TOGARAM2, PRH1, SEMA3G, TRIM45, KDM5B, FIGN, AADAT, ARMH4, CNTN4, SELL, APBB1IP, CSHL1, FOXB1, AK8, FOXG1, COL25A1, SCN5A, GNG13, SLC27A2, PKIG, SLC25A27, EGFL8,
PPFIBP2, ZIK1, LDHAL6A, POLR2J, DDAH1, DSP, METRN, CCDC149, KLHL13, ARRDC4, TGFA, HMCN1, BEX3, MCTP2, CCL1, FN1, ZNF385A, SPATA9, MATCAP2, NPTXR, HOXC13, ERLN, PRSS2, CPEB1, PREX1,
TRIM2, HSPA12B, CD72, OLFM1, PRSS12, SNAI2, OSR1, QPRT, PTPN21, SLC6A15, CYP2U1, CGB5, TGFBR3, SLAMF7, SNTB1, ADAM19, CALHM5, FAM167B, H3C15, TMEM178B, HSD11B2, LMOD1, NIPSNAP3A, PCDHGC3, RHBDL3,
MATN4, KLF15, MCOLN3, CES3, TMEM17, FOXQ1, SHF, CRYBA2, CLGN, SFN, CEMIP2, RTN1, SYBU, SLC30A3, SAMSN1, DUSP4, TUBB2B, P4HA2, ELOVL3, GH1, ZNF618, SHTN1, GALNT14, PRH2, STUM,
HEYL, FAM124A, NKPD1, TJP3, EPHB2, SYTL2, ANKRD45, RBMS2, C4B_2, KHDC1L, GGT1, RASL11A, CYP4B1, RADX, IQSEC2, ZNF423, DUSP26, GRAMD1B, PDIA2, GAD1, NFIA, H3C13, ARNT2, GNB4, DYNC1I1,
CSH1, PYGO1, SLC16A10, ADAMTS3, POLR2J3, PRSS1, USP2, BTC, ADORA2B, WNT8B, NMU, CAP2, UBA7, BCL6, MTCL3, AOC3, SLC35D2, COL27A1, TNFSF14, TBC1D9, PRB2, PAK6, UBD, ATXN7L1, MET,
SLC17A7, RGS17, SNAP91, HOXD13, FXYD7, ANXA3, MARCKS, POLR2J2, TC2N, BEX4, TCEAL3, TEC, PRRT1, BCAM, RAB39A, HOXB9, CERS1, ABCA1, COL22A1, AKAP12, TNS4, RND3, RTL5, HECTD2, TTLL7,
ODAD2, TMEM130, SEPTIN5, CCNA1, NRN1, CPVL, LIMA1, BMP7, SHISA3, KIF26B, SLCO4C1, NLGN1, MLANA, PSG3, PXYLP1, GBP3, SNX10, KCNJ15, LENEP, CTTNBP2, TNFRSF19, CHRNB2, PLCH2, RAB31, STAT5A,
PAPSS2, HTRA1, SEMA3C, ETNPPL, SBK1, TEX9, SEPTIN3, NR5A2, TCEAL5, GARIN1A, NR3C2, PKDCC, BOLL, ZNF347, ELAPOR2, ARL4D, RAB40B, GABRQ, PRKDC, ARX, MGAT4A, CEACAM7, ZNF665, GASK1B, CCDC148,
TMEM220, MYRF, PTPRJ, PHOSPHO1, S1PR1, SNX9, MPZ, GBGT1, P2RY1, MT1X, CFHR3, PDE8A, DGKQ, DNAJC6, PNMA2, GDF9, EPS8, BGLAP, LARP6, RAI2, ARPC5, PSG6, NLRC4, MYO6, ACSBG2,
F10, NOG, DAPK2, RUSC2, CCL18, NPFF, TMEM176A, PCDHGB5, SERINC4, WWTR1, KLF4, FHIP1A, CGB7, CYBRD1, NCKAP1L, PM20D1, DPYSL5, CKAP4, INSL3, PON3, PRSS3, FCRL6, LY6G5C, FXYD1, CPNE4,
LRP4, HLX, ANXA1, LRP3, KHDC1, SDC3, FHL3, KSR2, COBLL1, GJA3, PRRT4, BATF3, PCDH18, CD109, TIPE3, RGS9, ABCA5, PSTPIP2, RARRES1, CD247, SMO, SLC44A5, DTX1, POPDC3, OASL,
CA2, CAPN5, LRRK2, CHRDL1, FBLN7, PSG1, PPP1R9A, SOX15, NCAM2, PTGES3L, EYA4, FLVCR2, BUB1B-PAK6, CYB5R2, ARAP2, WNT6, CLIP4, MYADM, CELF4, ERC2, ACRBP, OPN1SW, ARHGEF28, GGT3P, TLCD4,
CGB8, ARHGEF11, ARMH1, ESRP1, EHD3, GAREM2, SSTR2, ESR2, CYSLTR1, PAQR5, TRNP1, MPDZ, GPRASP2, PLSCR4, KIF6, BIVM, MPP1, FAM110B, GATM, ESRRG, ELMOD1, WDR64, ELFN2, KIF5A, DENND2B,
RBPMS2, PLEKHH2, CGB2, KSR1, ARHGEF6, MRAS, FBLL1, PTPN13, SCHIP1, NKX6-1, TRPS1, SH3GL2, PRXL2A, MECOM, EBF1, LRP1, ADGRE2, LMO2, SLCO3A1, TMEM150C, PRB3, MT2A, ILDR2, DUSP15, C4A,
RIMKLA, EXPH5, RAB40AL, PSG4

Gene list: PMC4154646-pgen.1004566.s014.txt--Up With EZH2i In MMSET-low Cells
Study: PMC4154646
